Signature: Viral_Wang04_1482genes
Species: Homo sapiens
Database: GeneSigDB
Description: Supplementary Table 1a. 1482 genes differentially (q <= 0.05) expressed between KS (Kaposi sarcoma) and normal skin
Tissue: Viral
Study organism: Human
Platform: affy_U133A
Source paper: PMID 15220918, TableS1a1

Genes (1231):
TECPR2, MGAT2, MRC1, PML, WNT5B, DGKZ, PAK5, BGN, SLCO4A1, SPINT1, ATP10B, ANXA6, GNG11, PEX1, SERPINB9, NAB1, CYBA, S100A4, SAR1A, DLC1, NPAS2, ORAI2, BEX3, ASAP3, RHBG,
PDIA4, SMTN, MAP1S, NIPAL2, PLEKHO1, MEF2C, ODAM, NOTCH1, SHFL, VSNL1, ERMP1, CLCA4, CD200, RIN3, PSMB9, UROD, SPRY1, BAZ1B, BMERB1, LYVE1, C14orf93, ZNF287, TRPV2, SPCS3, PCDHGC5,
PRR13, TBC1D1, GAD1, HHEX, AC068533.7, IFITM1, CALD1, CDR2L, ST6GALNAC2, SOX18, PSMF1, GUCY1B1, TNS4, PHTF2, SEC14L1, ADGB, SDC1, CDH5, IQSEC1, CCNO, ABLIM3, SSX3, H2AC25, THEMIS2, FGL2,
AL353354.1, RAB6A, LIN37, TFPI, TFF1, PLOD1, DLGAP2, IL10RB, UGT1A1, CRKL, STAT1, AC005035.1, HEY1, MCAM, NIBAN1, TFAP2A, PSMB10, QKI, FAT2, TESK2, RNF220, LSM2, PHACTR2, GPR37, RHOBTB1,
ABHD2, HOXB7, FXYD5, MIR1233-2, GTF3A, SPATA20, USP22, GDPD5, LRRC8B, MYL12A, PDE1A, ARL4C, C11orf24, C1orf54, ENDOD1, RPS27L, MC3R, VIPAS39, PKP3, SNRPB2, C1QA, ELK3, LYZ, ANKS1B, VPS35L,
CA1, RNF38, TGFB1, ERAP1, PRDX4, ELOVL6, TCF4, SORBS3, MTHFD2, IQGAP2, GGA1, ARRB1, RPP38, DUSP6, AP3M2, LGALS7B, NFU1, LAIR1, PAFAH1B1, NINL, CAP1, BMPR1A, DLX6, CLTB, CNPY3,
FHOD1, PHF24, BTBD1, NUCB1, CWF19L1, SLC75A1, NPR3, TNFRSF1A, KANK3, LZTS1, PAK2, F2R, S100A14, CRNN, SMO, PPP1R13L, MTDH, UGCG, FERMT2, RGS3, CD99, TRIM38, GLG1, SCD5, WDR91,
SCRN1, SEPHS2, REX1BD, PRLR, PPM1F, FXYD6, OR10J1, SNORD36A, NF1, DAPL1, LRRC8E, PRAME, CD63, DBN1, CARD8, EMID1, PPL, PAX6, NRP1, HCLS1, KCTD12, ABHD5, ZNF117, AC026271.3, PLPP2,
APOL3, LTBP1, HLA-E, SRPK2, SEC63, MSRB2, KRT36, SHMT2, HELZ, TPD52L2, PLD3, TBX2, SP110, COL4A1, RP11-244H3.2, SLC35F2, ROCK2, IL32, COL4A2, PIP4K2C, DPH5, CYP4F12, GBF1, CFL1, MAP3K7CL,
PLA2G4C, TMEM94, SLC19A2, HOMER2, ERG, ARMCX6, DUOX1, MPZL2, B4GALT5, TMEM39B, DAB1, CASP10, SLC11A2, AC110814.1, FKBP9P1, ADA, SERINC3, COL6A1, CDC25B, TPD52, LAPTM5, TBCD, TRIM27, HPGD, PIEZO1,
PAWR, RTL8C, CRIM1, E2F3, FSCN1, BBLN, COQ8A, CYP3A43, MPRIP, ACP2, SMS, LOXL2, DPYSL2, JAM3, LINC00574, SSR1, API5, SLC2A3, CTBP2, TRIO, ALDH3A1, MAP1B, SRPRB, GALNT10, CSNK1G1,
WWTR1, PAX4, ADGRL4, RPS6KA2, NAP1L1, SLC19A1, SNX10, RP11-385D13.1, RAB38, NAGA, TIMP3, TSNAX, PAX8, LHFPL6, RTN1, GRIP1, MGLL, AE000661.28, MTERF1, ARHGEF3, ACOT8, LAMB2, SEMA3C, CLTC, MSH3,
SLC25A44, GPX1P1, IFT20, LAMB1, RB1, DCAF4, MMP11, DENND5A, LRRC1, AP2A2, ISG20, EPHA4, MAN2A1, CUEDC2, DHCR24, PCDH12, SIGIRR, TRAM2, OCA2, CAMLG, BBOX1, ZNF532, DAB2, BACE2, SMARCA5,
HLA-G, DRC4, VIM, PCDH17, GCH1, NCR2, HYOU1, SRI, PGF, SEMA4A, RPL12P11, TNPO1, CSH2, TIMP1, ZPR1, GCAT, VCAM1, RALB, CIB1, INHBB, GDF11, GAD2, CD151, LPGAT1, JAK1,
TGFB3, ALOXE3, ERBB3, CCL5, BID, AZGP1, CPA4, EIF2D, PTP4A3, GJA4, RBPMS, AKR1B1, SMAD1, OS9, CCL8, ZEB1, PSMB1, CCL15, AC008074.1, GJB3, SEPTIN11, S1PR1, SHC1, IGF1, TMED9,
CDK4, RBMS1, PXN, CYRIA, RNF39, CETP, FAM174B, CD93, GRB10, CAVIN1, BTRC, RFTN1, STAU1, JCAD, AMBP, MCM5, KCNJ13, KIF1A, UBE2L6, GLB1, RGS16, SPRR3, FHIT, RPS18, F12,
HPX, PNPLA4, RAB31, LIAS, DCHS1, CFHR1, KLF4, BDH1, MGAT1, TAPBP, CKMT1A, TNS3, SLC15A1, ARHGDIB, FAM171A1, MXRA7, DOCK3, ADD3, MAPK1IP1L, PLXNA1, LAMC1, AAMDC, THUMPD2, CEP350, MAP3K9,
FUT2, COPS8, DCTPP1, AC133561.1, WWC1, S100A6, CPN1, FOSL2, MGRN1, AKAP12, OLFML1, FLT4, BCCIP, SLAMF8, LASP1, CHST15, EPS8L1, FAM50A, POMP, STOM, STK10, FHL3, FLOT1, MICAL2, LXN,
SPARC, RIC8A, PDPN, CFAP410, OR51E2, ABTB2, FOXRED2, SV2B, PSMD11, ALOX5AP, GLA, GLT8D1, HLA-A, OCRL, SEC61A1, HOXD4, CLIC1, PPP2R3C, BTN1A1, MDK, KLHL2, CALM1, ARPC1B, PBX1, SNX2,
IFI16, EPHA1, DOP1B, CCDC92, LYN, IL17RC, MSN, RP1-192P9.1, IL2RG, ANKMY1, FRG1BP, DPY19L1, PLPBP, PPP1R16B, JPT2, GMFG, RPN2, RHOC, PIN1, GNAI2, CHKA, RIPOR1, PDE12, WIPF1, RPL21P2,
GNG10, TP53I11, TACC1, CRYBG2, PARD3, ADAM19, TCF7L1, ACTN1, CHSY1, NID1, ASPA, EMC6, CORO2A, COL5A3, TSN, ELF4, MARCKSL1, VOPP1, TUBA3C, MAOA, PRDM11, SNX6, PCDHB17P, ENG, SCAPER,
ERH, TNS2, PTP4A2, SCEL, WWC3, CYB5R3, CWH43, SOWAHC, ARHGAP17, PTPRM, TGOLN2, CLTA, EHD2, PARK7, FGFR2, SEC11A, GDF5, P3H1, TNFSF10, B3GAT3, HLA-C, SSR2, GPM6B, GABBR2, SDC3,
FN1, ELAVL1, MTMR1, PTPN18, EVA1B, MEGF9, ZDHHC14, LDB2, PRSS8, MPST, CCND1, VGLL4, PDIA6, EGFL7, NR2F2, WARS1, DTNA, PGAP6, C1orf116, B3GNT4, PXDC1, ESRP2, EZR, DNAH9, BNIP2,
NCK2, METRN, PTPRZ1, CISD1, FEZ2, SEPTIN6, SASH1, SLC35D2, PSG6, SAT1, ZPBP, MAGED1, R3HCC1, USP11, CELSR2, BIN1, KLK11, MRPS22, TRAM1, ADAM22, PRB3, CA2, TLR2, FUT3, VDR,
TIE1, TMSB10, OLFML2B, LAP3, PAK6, IL6ST, NREP, VCAN, RAB25, LDAF1, TP63, P2RX4, HLX, ISG15, TBX5, TMX4, PRF1, EIF5, FADD, CD34, YIF1A, DERL2, EGFR, GNAQ, OLFML2A,
PAIP2B, EPB41L2, RIPK4, CDC42, RAB26, RABAC1, ZBTB43, SCCPDH, COL6A2, FOXA2, STAT5B, SFPQ, ATP4A, INCENP, PTPRB, OR2F1, IFITM2, MCC, LY96, CD81, ENDOU, RAB27A, MOXD1, RAI14, DSC3,
ADRA1A, NEBL, ZNF22, METTL13, OLFML3, PTGER4, HLA-F, APOL2, TFAP2C, RECQL5, LGALS9, EVPL, AL121833.1, DNAJA1, KCNJ12, FIBP, NTAN1, GUCY1A1, CDC42BPA, LAMA4, CA12, TNIP2, C6orf62, TAGLN2, RECQL,
GRK5, TUBA1B, TPD52L1, DEPP1, PCDHA2, RCN1, RRBP1, PLXND1, RAB29, LHFPL2, EPS8L2, SLA, KRT10, TCIRG1, ITGA5, KPNB1, ALDH1L1, SPON2, TGFB1I1, CKLF-CMTM1, FCHSD2, SPINT2, RGSL1, GSDMD, MTMR6,
HPCAL1, VPS13D, CREM, NPR1, IL20RA, MAPKAPK2, MAGED2, MCM6, COL5A1, KDR, LEPROTL1, THSD7A, ITPKB, IRF6, KLF8, NR1H3, ARAP3, MCFD2, NES, FEZ1, TMEM140, SLC20A1, LAMA3, FBXL7, WEE1,
ARHGAP32, PPIB, TBC1D2B, CSGALNACT1, SSH1, HOMER3, CLCA2, PARVB, TGM5, HEXA, IL22RA1, SOX15, SEPTIN2, STK32B, PCSK2, ATP6V0A1, CTC-338M12.4, RHOG, TBC1D9B, SYNE3, PON3, KCNJ8, TAOK2, CTR9, TBC1D13,
GPX5, LDHB, OSBP, COTL1, MAP7, SCN10A, ARHGAP28, CD248, TPP1, PGAP2, DENND2A, MORF4L1, KDELR2, NECAP2, RP11-403C10.2, KRT23, TTLL12, SEL1L3, MIR671, GARRE1, CAMKK2, ARHGEF7, GSTT4, HSD17B11, NOX4,
TMSB4X, CCDC85B, LCP2, DCAF7, COLGALT1, LEPROT, OLFM1, OVOL2, WDR48, GPD2, F8A3, IRX5, APP, PERP, RPLP0, KPNA2, SKAP2, AQP3, CYP3A4, TBCB, Y_RNA, POPDC2, FNDC3A, MPHOSPH6, TXLNG,
AC044860.3, FBXL14, TRIB2, TUBA1A, ADORA2B, NR2E3, MLEC, HR, ATP5F1E, TMEM222, CST3, BUB3, HTRA1, TMPRSS11E, PMM2, CDS1, CNNM4, TM4SF1, SRD5A1, CAPNS1, AC007320.3, CCDC88A, ARIH1, ACOT9, CREB3,
SELENOP, BTN3A3, PDGFRB, RFXANK, ZYX, RNF115, RBM42, CAPZB, STAB1, HSPG2, TMEM127, SUCLG2, PIP4K2A, SOCS2, STS, CYP2C18, CNOT7, ARHGEF15, ANGPTL2, INPP5D, PTPRF, CAVIN2, AQP8, PXDN, COL18A1,
STARD5, PARP1, MCCC2, EGLN2, ARHGAP6, DPM2, PGLYRP4, UBE2Z, RHOD, ECE1, SRGAP3, ENSA, PNP, CXCL10, THOC5, IL19, MYH9, YIPF3, IRAK1, GPSM2, RP4-781L3.1, MPDZ, AC112229.4, EIF3E, ANGPT2,
MFAP3, MYO9B, REEP1, CLIP2, INAVA, PTPRE, AVPI1, ARHGEF6, ST14, RASAL1, LIMD1, MASP1, PLXDC1, TRIM29, LGALS1, CFAP69, TIPARP, IMPA2, PITPNC1, FLRT2, PNPLA6, SLC7A7, CD47, ANK3, PRR5,
PDE2A, MACROH2A2, RASSF7, CBLB, ARHGDIA, CCL21, GPR87, NR2F1, PLA2G3, PRKD2, TOM1L1, CELF1, FYN, RGS19, LARP4B, UST, AP2M1, NKIRAS2, AFF1, APOLD1, CDH1, APOB, ONECUT1, HAND1, ACTB,
LBR, TMEM109, ADGRF5, PHF20, ADAM12, VASH1, DOCK6, VAMP5, DOCK4, PALM2AKAP2, KCNIP1, KLF5, A2M, PLEKHG6, PLEKHO2, CPB1, GOLM1, TACSTD2, VPS37B, APOM, MPG, MED15, MYCN, STAP2, SH2B3,
SH3BP5, PTPRN2, GBP1, CACNG3, GDI1, STARD13, CCT5, TNFRSF4, SNCA, MAX, FXYD3, ABL2, SKP2, INSR, CCR5, FAM153A, AP5Z1, TTC39A, FUBP1, TSPAN4, TRIOBP, FKBP1A, TOB1, CYCSP33, MYL6,
MAP3K11, TACC3, AP1M2, RGS2, UXS1, ZNF165, RGS4, ITGB1, RAP1GDS1, HGD, TBC1D15, ZCCHC10, RNASE1, SLC38A7, SLC9A7, MZF1, GIMAP5, FCGRT, RAB13, ZFYVE16, TAL1, NUP50, PKIG, PCSK6, SOCS1,
HEXB, DZIP3, TMEM106C, ETV5, HSPA4L, SCNN1A, MAGT1, HIP1R, ADGRB2, EYA2, SIK1, CALHM2, TSPAN15, RANGRF, INPP5J, RPP25, GTF2IRD1, IP6K1, HLA-B, CLDN5, SPTBN2, ELMO1, RAD17, SAE1, C1QB,
ARMCX5, CNDP2, IGSF3, SLC27A3, PECAM1, TP53I3, GADD45GIP1, TRIM25, MAP4K4, MYO1B, DEFB1, SFXN3, PDGFA, ITSN1, SPHK1, SPTBN1, IGFBP7, NPEPPS, GNB1, GSTO1, ANXA8, DRAM1, ADGRE5, EMILIN1, CTAGE8,
TEDC2, PODXL, PAM, DPYSL3, ZNF771, XPNPEP1, RBKS, FGB, SSH3, SEPTIN9, AC104650.1, AKAP13, GPRC5B, FZD4, TFDP2, STK4, DTYMK, PEA15, PPIP5K1, EPB41L3, CXCR4, HEG1, CAVIN3, LGMN, TLL2,
CLIP1, PRSS23, AC008738.1, DDR1, RSU1, AP2S1, DSP, HOXC11, RASIP1, ZNF185, FAM182B, VKORC1, PBXIP1, PRPS1, AC024270.1, EHF, SLC43A3, EFNA3, EDNRA, SNURF, CYP2E1, LANCL1, ADAM10, GZMA, CYP46A1,
DYSF, MEIS1, EPS8, SNORD14E, PDE4C, FLNA, BOLA2, APLP2, TIAM1, FAM162A, ITGA9, DAPK2, GLI3, GYG1, COL15A1, ABHD6, RP11-769N19.1, RIMS3, TNFRSF6B, RBFOX1, ICAM2, PLVAP, MAB21L4, PDIA5, IFI35,
GDPD2, MECOM, KBTBD11, MINDY1, COL6A3, ACKR3, CHST12, PSMB2, PXMP4, AC012318.1, PTK2, ANXA9, ATP6V0E1, SLC24A3, GALNT3, GYPC, RAMP2, TMEM204, HYAL1, CD36, RP11-864I4.1, EFCAB13, H1-0, REXO2, KLHL3,
ATP2B2, LSAMP, AK4, SNX17, ADD1, TRIM44, KLHL9, SYNPO, TBC1D9, CYB5R2, CNNM2, KLK3, LMO2, RP13-258O15.1, LIMS3, ARMCX3, SHC3, SLC2A1, RASL12, EMC8, CDIPT, PLA2G10, CRIP2, GIMAP4, TGFBR2,
AAK1, NOD2, GNS, ALDH3B2, SERPINB6, ANXA5, IL1RN, RUBCN, AP2B1, TGFA, ZFHX3, HTR3B, ARHGAP25, ESYT1, IFFO1, CELSR1, MGAT5, PKN1, CDS2, DGKD, NT5E, RASGRP3, GIMAP6, CEMIP2, ACVR2A,
ARHGAP29, BSPRY, SPG21, DIAPH2, WNT7B, MMP9, TEAD3, FCAR, CBX3, EPHB4, CADM3-AS1, SLC39A14, GUSB, SEMA6A, RGL1, SNAI2, ADGRG6, SPOP, EFS, TRAK2, CEMIP, ROBO4, ART1, TYRO3, FCGR2C,
IFITM3, NOL3, KANK2, EFCAB14, RP3-497J21.1, RAMP3
